Organism: Homo sapiens
Source: Rat Genome Database disease ontology annotations
Evidence codes: IAGP association of genotype and phenotype

Genes annotated directly (1):
- KHDC3L (KH domain containing 3 like, subcortical maternal complex member): IAGP from ClinVar; IAGP from OMIM; IAGP from ClinVar PMID:21885028; 1 more

Disease: Hydatidiform Mole, Recurrent, 2
Identifier: DOID:9006297
Synonyms: HYDM2; KHDC3L-related condition
Parent terms: is a Hydatidiform Mole
